Factor: grh (grainy head)
Organism: Drosophila melanogaster
Source: GTRD 18.06 (part 2 of 3)
Method: at least one ChIP-seq meta-cluster of the factor in the promoter, -1000 to +100 bp from the transcription start site

Bound genes, continued:
CG5541, CG5555, CG5569, CG5577, CG5597, CG5618, CG5645, CG5646, CG5664, CG5674, CG5676, CG5707, CG5708, CG5715, CG5721, CG5731, CG5742, CG5746, CG5756, CG5757, CG5758, CG5767, CG5776, CG5783, CG5793,
CG5800, CG5808, CG5810, CG5815, CG5823, CG5828, CG5846, CG5849, CG5853, CG5861, CG5877, CG5880, CG5885, CG5886, CG5902, CG5916, CG5921, CG5946, CG5953, CG5966, CG5973, CG5986, CG5989, CG6005, CG6006,
CG6015, CG6023, CG6026, CG6040, CG6044, CG6055, CG6066, CG6094, CG6106, CG6118, CG6126, CG6142, CG6144, CG6153, CG6163, CG6168, CG6184, CG6191, CG6195, CG6204, CG6216, CG6225, CG6230, CG6231, CG6236,
CG6280, CG6282, CG6287, CG6294, CG6299, CG6310, CG6321, CG6324, CG6325, CG6329, CG6330, CG6333, CG6340, CG6345, CG6398, CG6414, CG6420, CG6421, CG6424, CG6428, CG6429, CG6443, CG6454, CG6465, CG6470,
CG6479, CG6497, CG6511, CG6565, CG6583, CG6592, CG6602, CG6614, CG6621, CG6650, CG6654, CG6656, CG6659, CG6664, CG6685, CG6688, CG6693, CG6695, CG6724, CG6729, CG6739, CG6749, CG6761, CG6770, CG6785,
CG6788, CG6791, CG6805, CG6834, CG6836, CG6843, CG6847, CG6867, CG6885, CG6891, CG6908, CG6923, CG6928, CG6937, CG6959, CG6961, CG6966, CG6983, CG6984, CG7006, CG7011, CG7016, CG7029, CG7031, CG7044,
CG7054, CG7058, CG7065, CG7071, CG7080, CG7102, CG7115, CG7120, CG7133, CG7139, CG7156, CG7166, CG7168, CG7173, CG7201, CG7218, CG7227, CG7231, CG7236, CG7255, CG7272, CG7294, CG7296, CG7299, CG7322,
CG7326, CG7330, CG7332, CG7369, CG7370, CG7377, CG7378, CG7382, CG7394, CG7408, CG7420, CG7430, CG7432, CG7453, CG7457, CG7458, CG7460, CG7483, CG7484, CG7488, CG7509, CG7518, CG7523, CG7530, CG7546,
CG7556, CG7560, CG7564, CG7565, CG7568, CG7579, CG7582, CG7600, CG7632, CG7639, CG7646, CG7650, CG7655, CG7656, CG7668, CG7675, CG7692, CG7702, CG7720, CG7724, CG7728, CG7737, CG7744, CG7745, CG7772,
CG7778, CG7781, CG7785, CG7789, CG7791, CG7824, CG7840, CG7849, CG7872, CG7878, CG7881, CG7884, CG7888, CG7889, CG7896, CG7903, CG7906, CG7914, CG7920, CG7943, CG7966, CG7970, CG7987, CG7990, CG7991,
CG8001, CG8003, CG8010, CG8031, CG8032, CG8034, CG8036, CG8043, CG8046, CG8051, CG8064, CG8066, CG8079, CG8097, CG8135, CG8142, CG8149, CG8155, CG8159, CG8170, CG8172, CG8173, CG8176, CG8180, CG8187,
CG8188, CG8192, CG8197, CG8202, CG8209, CG8243, CG8249, CG8281, CG8289, CG8298, CG8301, CG8303, CG8306, CG8312, CG8314, CG8319, CG8321, CG8323, CG8353, CG8360, CG8366, CG8372, CG8388, CG8389, CG8399,
CG8405, CG8414, CG8419, CG8420, CG8468, CG8478, CG8483, CG8492, CG8500, CG8516, CG8531, CG8547, CG8563, CG8568, CG8578, CG8613, CG8617, CG8635, CG8642, CG8654, CG8668, CG8675, CG8677, CG8679, CG8726,
CG8728, CG8740, CG8745, CG8750, CG8778, CG8788, CG8814, CG8837, CG8841, CG8854, CG8861, CG8870, CG8908, CG8925, CG8927, CG8929, CG8950, CG9003, CG9008, CG9018, CG9030, CG9044, CG9067, CG9083, CG9084,
CG9095, CG9107, CG9114, CG9121, CG9135, CG9147, CG9150, CG9164, CG9166, CG9171, CG9175, CG9184, CG9213, CG9215, CG9257, CG9265, CG9269, CG9281, CG9300, CG9302, CG9304, CG9312, CG9328, CG9331, CG9338,
CG9344, CG9346, CG9356, CG9372, CG9380, CG9386, CG9393, CG9399, CG9400, CG9406, CG9411, CG9416, CG9426, CG9427, CG9436, CG9449, CG9485, CG9498, CG9503, CG9512, CG9514, CG9518, CG9522, CG9547, CG9577,
CG9578, CG9581, CG9586, CG9592, CG9626, CG9628, CG9630, CG9636, CG9641, CG9662, CG9663, CG9674, CG9689, CG9691, CG9692, CG9698, CG9717, CG9737, CG9743, CG9747, CG9757, CG9760, CG9775, CG9776, CG9782,
CG9784, CG9795, CG9801, CG9806, CG9812, CG9815, CG9822, CG9849, CG9853, CG9877, CG9886, CG9896, CG9902, CG9917, CG9920, CG9921, CG9932, CG9945, CG9948, CG9988, CG9992, Charon, chas, chb, Chc,
Chchd2, Chd1, Chd3, CheA56a, CheB38c, CheB93a, CheB93b, cher, CHES-1-like, Chi, chic, chif, chinmo, chk, CHKov1, CHKov2, chm, chn, CHOp24, Chrac-16, chrb, Chsy, Cht10, Cht11, Cht2,
Cht6, Cht7, Cht8, ci, Ciao1, CIAPIN1, cib, Cib2, cic, cindr, Cip4, Cipc, Cirl, Cisd2, ck, Cka, ckd, CkIalpha, CkIIalpha-i1, CkIIbeta, ckn, cl, Clbn, ClC-c, CLIP-190,
Clk, Cln3, Cln7, ClpX, clt, clu, cm, cmet, Cmtr1, cN-IIIB, Cnb, CNBP, cnc, cnn, cno, Cnot4, Cnx14D, Cnx99A, Coa7, Coa8, Cog1, Cog2, Cog4, colt, comm,
comm2, comt, Con, Cont, conv, Coop, Coq2, Coq5, Coq7, Coq9, cora, CoRest, Corin, Corp, cort, Cortactin, corto, cos, Cox17, COX5A, COX6B, COX7A, COX7AL2, COX7B, COX7C,
Cp110, cpa, cpb, Cpes, Cph, cpo, Cpr, Cpr100A, Cpr11A, Cpr23B, Cpr31A, Cpr47Eb, Cpr47Eg, Cpr49Ah, Cpr50Cb, Cpr51A, Cpr57A, Cpr60D, Cpr62Ba, Cpr65Aw, Cpr65Ea, Cpr66D, Cpr67Fa1, Cpr76Bc, Cpr78Cb,
Cpr92F, Cpsf100, Cpsf160, CPT2, cpx, CR10102, CR15345, CR31032, CR33222, CR33318, CR42490, CR43142, CR43158, CR43687, CR43688, CR43727, CR44003, CR44079, CR44383, CR44906, CR45315, CR45716, CR9337, Cralbp, CRAT,
crb, crc, CrebA, CrebB, CREG, Creld, Crk, crm, CRMP, croc, crok, crol, crp, Crtc, Cse1, Csk, CSN1b, CSN4, CSN6, CSN8, Csp, CstF50, CstF64, csul, csw,
ct, CtBP, Ctl1, Ctl2, ctp, Ctr9, ctrip, CtsB, CtsF, CtsK1, CtsK2, CtsL1, CtsL2, Ctu2, cu, Cubn2, cue, cuff, Cul1, Cul2, Cul3, Cul4, Cul5, cv, cv-2,
cyc, CycA, CycB, CycB3, CycD, CycE, CycG, CycT, Cyfip, CYLD, Cyp1, Cyp12a4, Cyp12b2, Cyp18a1, Cyp301a1, Cyp303a1, Cyp305a1, Cyp49a1, Cyp4c3, Cyp4d14, Cyp4d2, Cyp4d20, Cyp4e1, Cyp4e2, Cyp4p1,
Cyp4p2, Cyp6a16, Cyp6a17, Cyp6a2, Cyp6a20, Cyp6a9, Cyp6u1, Cyp6v1, Cyp9b2, Cyp9c1, Cypl, cyr, CysRS, cyst, cysu, Cyt-b5, Cyt-b5-r, Cyt-c-p, D, D1, D19B, D2hgdh, da, DAAM, Dab,
dac, dachs, Dad, Dad1, daed, dah, dally, dan, danr, dap, Dap160, dar1, DAT, daw, Daxx, dbo, Dbp45A, dbr, Dbx, DCAF12, Dci, dcma, dco, Dcp-1, DCP1,
DCP2, Dcps, DCTN3-p24, DCTN6-p27, Dd, Ddc, Ddr, Ddrgk1, Ddx56, Deaf1, Debcl, Decay, Def, DEF8, Dek, del, Delta, DENR, Der-1, Der-2, Desat1, Det, Dfd, Dg, Dgat2,
Dgk, Dgkepsilon, dgo, Dgp-1, dgrn, dgt1, Dh44, Dh44-R2, Dhc36C, dhd, Dhdds, Dhit, DhpD, Dhpr, Dhps, Dhx15, dia, Diap1, Diap2, dib, Dic1, Diedel, Dif, dikar, dimm,
Dip-B, DIP-epsilon, DIP-theta, DIP2, Dis3, disco, disco-r, dj-1beta, dl, Dlc90F, dlg1, Dlg5, Dlic, Dlip2, Dlip3, Dlish, Dll, dlp, dmGlut, dmpd, dmrt93B, dmt, DnaJ-1, DnaJ-60, DnaJ-H,
DNAlig1, dnc, dnr1, dnt, Doa, Doc1, Doc2, Doc3, dock, dod, Dolk, dome, dop, Dop1R1, DopEcR, dor, Dora, dos, Dp, Dp1, DPCoAC, Dph4, Dpit47, Dpm1, Dpm2,
Dpm3, dpn, dpp, dpr1, dpr10, dpr11, dpr12, dpr13, dpr16, dpr17, dpr18, dpr2, dpr20, dpr3, dpr6, dpr9, dpy, Dpy-30L1, Dpy-30L2, Dr, Drak, Drat, drd, dre4, Dredd,
Drep1, Drep2, Drep3, Drep4, Drgx, drk, drl, drm, drn, Dro, Droj2, Dronc, drongo, Drp1, Drsl6, ds, dsb, Dscam1, dsd, dsh, Dsp1, dsx, dsx-c73A, Dtg, dtn,
Duba, DUBAI, Duox, dup, Dup99B, Dus1, Dus3, Dus4, dve, dwg, dy, Dyb, dyl, Dyrk2, Dys, dysf, e, E(Pc), e(r), E(spl)m2-BFM, E(spl)m3-HLH, E(spl)m4-BFM, E(spl)m5-HLH, E(spl)m7-HLH, E(spl)m8-HLH,
E(spl)malpha-BFM, E(spl)mbeta-HLH, E(spl)mdelta-HLH, E(spl)mgamma-HLH, E(var)3-9, E23, E2f1, E5, Eaf6, eag, eas, east, Eb1, ebd1, ebd2, ebo, EbpIII, ec, ecd, EcR, ect, ed, Edem1, Edg91, edl,
EDTP, eEF1alpha1, eEF1delta, eEF1gamma, eEF2, eEFSec, Efa6, eff, Efr, eg, Egfr, Egfrap, egg, egl, Eglp1, Eglp4, egr, Eh, Ehbp1, eIF1A, eIF2A, eIF2alpha, eIF2Bepsilon, eIF2beta, eIF2Bgamma,
eIF3a, eIF3b, eIF3c, eIF3f1, eIF3h, eIF3l, eIF4A, eIF4B, eIF4E1, eIF4E5, eIF4E6, eIF4G1, eIF4G2, eIF4H1, eIF5, eIF6, Eip63E, Eip74EF, Eip75B, Eip78C, Eip93F, elav, elB, Elba2, elfless,
Elk, elm, EloB, Elovl7, Elp3, Elp5, Elp6, Elys, ema, emc, EMC1, EMC2A, EMC3, EMC7, emp, ems, en, ena, enc, EndoA, EndoGI, endos, ENGase, Eno, Enoph,
Ent1, Ent2, Eo, Eogt, Epac, Epg5, Ephrin, Epp, epsilonCOP, eRF1, eRF3, ergic53, erm, ERp44, ERp60, ERR, esn, Esp, Esyt2, Etfb, ETHR, Ets21C, Ets98B, eve, ewg,
ex, exd, Exd2, exex, Exn, Exo84, exp, exu, ey, eya, eyg, eys, f, f-cup, Faa, fab1, fabp, Fadd, faf, fal, FAM21, Fam92, Fancd2, fand, Fas1,
Fas2, Fas3, FASN1, Fatp1, Fatp2, Fatp3, fax, FBgn0001974, FBgn0001981, FBgn0003328, FBgn0003888, FBgn0003926, FBgn0004364, FBgn0010812, FBgn0015393, FBgn0019643, FBgn0021818, FBgn0025683, FBgn0026370, FBgn0027341, FBgn0027885, FBgn0028336, FBgn0028974, FBgn0028993, FBgn0029082,
FBgn0029899, FBgn0030170, FBgn0030294, FBgn0030737, FBgn0031629, FBgn0031821, FBgn0033075, FBgn0033356, FBgn0033359, FBgn0033465, FBgn0035707, FBgn0035987, FBgn0036999, FBgn0037417, FBgn0037645, FBgn0038035, FBgn0038341, FBgn0039959, FBgn0040237, FBgn0050497, FBgn0051235, FBgn0051713, FBgn0052226, FBgn0053199, FBgn0082953,
FBgn0086022, FBgn0086044, FBgn0086047, FBgn0086077, FBgn0086080, FBgn0086082, FBgn0259247, FBgn0259700, FBgn0259704, FBgn0259705, FBgn0259822, FBgn0260388, FBgn0260441, FBgn0261014, FBgn0262511, FBgn0263039, FBgn0263740, FBgn0263755, FBgn0264751, FBgn0264816, FBgn0265180, FBgn0265189, FBgn0265190, FBgn0265191, FBgn0265193,
FBgn0265434, FBgn0265988, FBgn0266421, FBgn0266441, FBgn0266452, FBgn0266526, FBgn0267727, FBgn0267912, FBgn0284250, FBgn0285962, fbl, fbp, Fbw5, Fbxl7, Fcp1, fd102C, fd96Ca, fd96Cb, Fdh, Fdx2, Fem-1, Fen1, fend, FER, Fer1HCH,
Fer2LCH, Fer3, Fhos, Fib, Fibp, Fic, fidipidine, FIG4, Fign, Fili, Fim, FipoQ, Fit1, Fit2, Fitm, fj, Fkbp12, Fkbp14, Fkbp39, Fkbp59, fkh, fl(2)d, Flacc, Flad1, flap,
flfl, fliI, fln, Flo1, Flo2, flw, Fmr1, FMRFa, fne, fng, fog, foi, fok, for, form3, FoxK, foxo, fra, fray, fred, FRG1, frj, Frl, frm, frtz,
fru, fry, fs(1)h, fs(1)K10, fs(1)M3, fs(1)N, fs(1)Yb, Fs(2)Ket, ft, ftz-f1, fu, Fuca, FucT6, FucTA, Fur1, Fur2, fus, fw, fwd, fwe, fz, fz2, fz3, fzr, g,
G9a, GAA1, Gadd45, Gal, Gale, galectin, Galk, galla-1, Galphaf, Galphai, Galphao, Galphaq, Galphas, Galt, gammaCOP, gammaTub23C, Gapdh1, Gapvd1, Gar1, Gart, garz, Gas41, Gasp, GatB, GatC,
gb, Gba1b, gbb, Gbeta13F, Gbs-70E, Gbs-76A, GC1, GCC185, gce, GckIII, Gclc, Gclm, gcm, gcm2, Gcn2, Gcna, GCS1, GCS2alpha, GCS2beta, Gdap1, Gdap2, Ge-1, GEFmeso, geko, Gel,
gem, geminin, Gen, Gfat2, Gfrl, gfzf, Gga, Ggamma1, Ggamma30A, Ggt-1, ghi, Gint3, Gip, Girdin, gish, Gk1, Gk2, gkt, GlcAT-I, GlcAT-S, Gld, glec, Glg1, Gli, GlnRS,
glo, glob1, Glos, GLS, glu, GluProRS, GluRIA, GluRIIA, GluRS-m, Glut1, Glut4EF, Glyat, Glyp, GlyRS, Glys, GM130, Gmap, Gmd, Gmppb, GNBP1, GNBP2, GNBP3, Gnf1, Gnpat, Gnpnat,
Gnptab, goe, gogo, gol, Golgin97, gom, Gorab, Got2, Gp150, Gp210, Gpat4, Gpdh1, Gpo1, Gr32a, Gr5a, Gr64a, Gr97a, Graf, grass, grau, grh, Grip, Grip71, grk, grn,
grnd, gro, grp, Grp170, grsm, Grx5, Gs1, Gs2, gsb, gsb-n, Gsc, GstD1, GstE11, GstE12, GstE13, GstE14, GstE3, GstE7, GstE8, GstO1, GstO3, GstS1, GstT3, GstT4, GstZ1,
GstZ2, gt, gudu, Gug, gukh, GV1, gw, GXIVsPLA2, Gyc76C, Gycalpha99B, Gycbeta100B, gzl, H15, H2.0, Hacd1, Hacd2, Hacl, haf, halo, hang, Hasp, Hat1, Hayan, hb, hbn,
hbt, Hcf, Hcs, HDAC1, HDAC3, HDAC4, HDAC6, hdly, hdm, hebe, hec, heca, Hecw, Hel25E, Hel89B, Helz, HemK2, hep, heph, her, HERC2, Herc4, Herp, Hers, Hex-A,
Hexo1, hfw, hgo, Hgsnat, HGTX, hh, hid, Hil, Hinfp, HINT1, HIP-R, Hip1, HIPP1, Hira, His-Psi:CR31614, His2Av, His3.3B, His4r, HisCl1, HisRS, Hk, Hmgcl, HmgD, Hmgs, HmgZ,
Hml, Hmr, Hmt4-20, Hmu, Hmx, Hn, Hnf4, hng3, HnRNP-K, homer, hook, hop, Hou, HP1c, HP1D3csd, HP4, HP6, Hph, hpo, hppy, hpRNA:CR18854, HPS1, HPS4, Hr3, Hr38,
Hr4, Hr78, Hrb27C, Hrb87F, Hrb98DE, Hrd3, hrg, hry, Hs3st-A, Hs6st, Hsc70-3, Hsc70-4, Hsc70-5, Hsdl2, Hsepi, Hsl, Hsp110, Hsp22, Hsp23, Hsp26, Hsp60A, Hsp67Ba, Hsp67Bc, Hsp68, Hsp70Aa,
Hsp70Ba, Hsp70Bbb, Hsp83, HSPC300, hth, htk, htl, HtrA2, hts, hui, HUWE1, hwt, hyd, Hydr1, Hydr2, hyx, I-2, Ibf1, Ibf2, IBIN, Ice1, Ice2, ics, Ide, Idgf2,
Idgf4, Idh, Idh3a, Idh3b, Idua, if, Ifrd1, IFT43, IFT57, igl, Ih, ihog, IKKbeta, IKKepsilon, Ilk, Ilp8, IM18, imd, Imp, ImpE1, ImpE2, ImpE3, ImpL1, ImpL2, in,
inaE, inc, Incenp, Indy, ine, Ing3, Ino80, INPP5E, InR, insb, insc, insv, IntS4, IntS6, IntS8, inv, Inx2, Inx3, IP3K1, IP3K2, Ip6k, IPIP, Ir31a, Ir48c, Ir52a,
Ir60b, Ir60e, Ir68a, Ir76a, Irc, Ire1, Irk1, Irk3, Irp-1B, IRSp53, Iswi, Itgbn, ITP, Itpr, Jabba, jagn, janA, janB, jar, Jasper, jb, jbug, jdp, jeb, jef,
jet, Jhbp12, Jhbp2, Jhbp3, Jhbp4, Jhbp6, Jhbp7, Jheh1, Jheh2, JhI-21, JhI-26, jigr1, JIL-1, jim, jing, JMJD4, JMJD6, Jon65Ai, Josd, jp, Jra, jub, jumu, Jupiter, jvl,
Jwa, JYalpha, KaiR1D, Kank, Kap-alpha3, Kap3, kappaTry, kat-60L1, Kat60, kay, Kaz-m1, kcc, KCNQ, KdelR, Kdm3, Kdm4B, Kdm5, Kdsr, Keap1, kek1, kek2, kek4, kek5, ken, kermit,
key, Khc-73, kibra, kirre, kis, kkv, klar, Klc, klg, KLHL18, Klp10A, Klp31E, Klp3A, Klp67A, Klp68D, Klp98A, klu, kmr, kn, kni, knk, knon, knrl, ko, koi,
KP78a, KP78b, Kpc1, Kr, Kr-h1, kra, kraken, krimp, Krn, KrT95D, ksh, kst, Ktl, kto, ktub, Ku80, kug, kuk, Kul, kuz, Kyat, kz, l(1)10Bb, l(1)G0004, l(1)G0020,
l(1)G0196, l(1)G0320, l(1)G0469, l(1)sc, l(2)05287, l(2)05714, l(2)34Fc, l(2)34Fd, l(2)gl, l(2)k01209, l(2)k09022, l(2)k09848, l(2)k09913, l(2)k10201, l(3)04053, l(3)73Ah, l(3)76BDm, l(3)L1231, l(3)mbn, l(3)neo38, l(3)psg2, La, lab, Lac, lace,
Lam, lama, LamC, Lamtor2, LanA, LanB2, Lap1, Lar, larp, Larp4B, Larp7, Las, Lasp, lawc, laza, lbe, lbl, lbm, Lcch3, Lcp1, Lcp65Ad, Lcp65Ae, Lcp65Ag1, Lcp65Ag2, Lcp65Ag3,
Lcp9, ldbr, ldd, lds, Leash, lectin-22C, lectin-24Db, lectin-28C, Letm1, levy, lft, Lgr1, Lhr, lic, lig, lili, lilli, Lim1, LIMK1, lin, lin-28, lin-52, link, Lint-O, Lip4,
Liprin-alpha, Liprin-beta, Liprin-gamma, Lipt1, Lis-1, Listericin, Lk6, LManI, LManII, lmgA, lmgB, Lmpt, lncRNA:CR13130, lncRNA:CR30009, lncRNA:CR30055, lncRNA:CR31386, lncRNA:CR31840, lncRNA:CR32027, lncRNA:CR32111, lncRNA:CR32218, lncRNA:CR32582, lncRNA:CR32636, lncRNA:CR32660, lncRNA:CR33938, lncRNA:CR33963,
lncRNA:CR33987, lncRNA:CR34006, lncRNA:CR34044, lncRNA:CR34046, lncRNA:CR34335, lncRNA:CR42549, lncRNA:CR42651, lncRNA:CR42657, lncRNA:CR42719, lncRNA:CR42721, lncRNA:CR42736, lncRNA:CR42746, lncRNA:CR42755, lncRNA:CR42765, lncRNA:CR42794, lncRNA:CR43126, lncRNA:CR43130, lncRNA:CR43148, lncRNA:CR43250, lncRNA:CR43258, lncRNA:CR43263, lncRNA:CR43270, lncRNA:CR43280, lncRNA:CR43287, lncRNA:CR43314,
lncRNA:CR43337, lncRNA:CR43399, lncRNA:CR43431, lncRNA:CR43436, lncRNA:CR43459, lncRNA:CR43493, lncRNA:CR43496, lncRNA:CR43498, lncRNA:CR43606, lncRNA:CR43611, lncRNA:CR43626, lncRNA:CR43641, lncRNA:CR43642, lncRNA:CR43644, lncRNA:CR43650, lncRNA:CR43651, lncRNA:CR43654, lncRNA:CR43686, lncRNA:CR43704, lncRNA:CR43706, lncRNA:CR43715, lncRNA:CR43717, lncRNA:CR43718, lncRNA:CR43724, lncRNA:CR43837,
lncRNA:CR43849, lncRNA:CR43859, lncRNA:CR43878, lncRNA:CR43882, lncRNA:CR43904, lncRNA:CR43907, lncRNA:CR43911, lncRNA:CR43918, lncRNA:CR43927, lncRNA:CR43928, lncRNA:CR43929, lncRNA:CR43945, lncRNA:CR43950, lncRNA:CR43951, lncRNA:CR43958, lncRNA:CR43962, lncRNA:CR43963, lncRNA:CR43966, lncRNA:CR43969, lncRNA:CR43988, lncRNA:CR43994, lncRNA:CR43995, lncRNA:CR44016, lncRNA:CR44024, lncRNA:CR44032,
lncRNA:CR44034, lncRNA:CR44060, lncRNA:CR44068, lncRNA:CR44078, lncRNA:CR44091, lncRNA:CR44092, lncRNA:CR44096, lncRNA:CR44103, lncRNA:CR44127, lncRNA:CR44146, lncRNA:CR44149, lncRNA:CR44151, lncRNA:CR44161, lncRNA:CR44172, lncRNA:CR44186, lncRNA:CR44188, lncRNA:CR44190, lncRNA:CR44206, lncRNA:CR44209, lncRNA:CR44218, lncRNA:CR44225, lncRNA:CR44262, lncRNA:CR44276, lncRNA:CR44281, lncRNA:CR44284,
lncRNA:CR44294, lncRNA:CR44299, lncRNA:CR44309, lncRNA:CR44312, lncRNA:CR44317, lncRNA:CR44323, lncRNA:CR44326, lncRNA:CR44334, lncRNA:CR44339, lncRNA:CR44365, lncRNA:CR44366, lncRNA:CR44373, lncRNA:CR44379, lncRNA:CR44392, lncRNA:CR44400, lncRNA:CR44410, lncRNA:CR44415, lncRNA:CR44417, lncRNA:CR44421, lncRNA:CR44440, lncRNA:CR44444, lncRNA:CR44446, lncRNA:CR44463, lncRNA:CR44466, lncRNA:CR44467,
lncRNA:CR44489, lncRNA:CR44498, lncRNA:CR44499, lncRNA:CR44506, lncRNA:CR44517, lncRNA:CR44522, lncRNA:CR44523, lncRNA:CR44526, lncRNA:CR44528, lncRNA:CR44531, lncRNA:CR44536, lncRNA:CR44539, lncRNA:CR44542, lncRNA:CR44556, lncRNA:CR44570, lncRNA:CR44571, lncRNA:CR44583, lncRNA:CR44587, lncRNA:CR44589, lncRNA:CR44593, lncRNA:CR44605, lncRNA:CR44608, lncRNA:CR44619, lncRNA:CR44621, lncRNA:CR44662,
lncRNA:CR44667, lncRNA:CR44677, lncRNA:CR44679, lncRNA:CR44697, lncRNA:CR44701, lncRNA:CR44713, lncRNA:CR44714, lncRNA:CR44715, lncRNA:CR44717, lncRNA:CR44719, lncRNA:CR44721, lncRNA:CR44722, lncRNA:CR44726, lncRNA:CR44727, lncRNA:CR44728, lncRNA:CR44730, lncRNA:CR44733, lncRNA:CR44739, lncRNA:CR44740, lncRNA:CR44743, lncRNA:CR44744, lncRNA:CR44749, lncRNA:CR44752, lncRNA:CR44754, lncRNA:CR44758,
lncRNA:CR44759, lncRNA:CR44760, lncRNA:CR44764, lncRNA:CR44769, lncRNA:CR44773, lncRNA:CR44779, lncRNA:CR44784, lncRNA:CR44805, lncRNA:CR44810, lncRNA:CR44814, lncRNA:CR44830, lncRNA:CR44831, lncRNA:CR44842, lncRNA:CR44845, lncRNA:CR44860, lncRNA:CR44867, lncRNA:CR44868, lncRNA:CR44904, lncRNA:CR44908, lncRNA:CR44912, lncRNA:CR44917, lncRNA:CR44918, lncRNA:CR44919, lncRNA:CR44922, lncRNA:CR44933,
lncRNA:CR44937, lncRNA:CR44939, lncRNA:CR44945, lncRNA:CR44966, lncRNA:CR44971, lncRNA:CR44974, lncRNA:CR44978, lncRNA:CR44983, lncRNA:CR44985, lncRNA:CR44986, lncRNA:CR44994, lncRNA:CR44997, lncRNA:CR44999, lncRNA:CR45005, lncRNA:CR45006, lncRNA:CR45018, lncRNA:CR45023, lncRNA:CR45040, lncRNA:CR45054, lncRNA:CR45125, lncRNA:CR45153, lncRNA:CR45156, lncRNA:CR45168, lncRNA:CR45169, lncRNA:CR45172,
lncRNA:CR45178, lncRNA:CR45183, lncRNA:CR45187, lncRNA:CR45204, lncRNA:CR45212, lncRNA:CR45215, lncRNA:CR45217, lncRNA:CR45223, lncRNA:CR45232, lncRNA:CR45237, lncRNA:CR45251, lncRNA:CR45265, lncRNA:CR45266, lncRNA:CR45267, lncRNA:CR45269, lncRNA:CR45277, lncRNA:CR45284, lncRNA:CR45286, lncRNA:CR45290, lncRNA:CR45291, lncRNA:CR45297, lncRNA:CR45311, lncRNA:CR45347, lncRNA:CR45352, lncRNA:CR45363,
lncRNA:CR45374, lncRNA:CR45392, lncRNA:CR45400, lncRNA:CR45407, lncRNA:CR45421, lncRNA:CR45433, lncRNA:CR45438, lncRNA:CR45444, lncRNA:CR45447, lncRNA:CR45450, lncRNA:CR45451, lncRNA:CR45455, lncRNA:CR45457, lncRNA:CR45463, lncRNA:CR45465, lncRNA:CR45472, lncRNA:CR45473, lncRNA:CR45478, lncRNA:CR45480, lncRNA:CR45514, lncRNA:CR45517, lncRNA:CR45527, lncRNA:CR45530, lncRNA:CR45531, lncRNA:CR45533,
lncRNA:CR45537, lncRNA:CR45540, lncRNA:CR45541, lncRNA:CR45552, lncRNA:CR45554, lncRNA:CR45557, lncRNA:CR45559, lncRNA:CR45564, lncRNA:CR45565, lncRNA:CR45566, lncRNA:CR45568, lncRNA:CR45569, lncRNA:CR45582, lncRNA:CR45586, lncRNA:CR45595, lncRNA:CR45597, lncRNA:CR45609, lncRNA:CR45624, lncRNA:CR45632, lncRNA:CR45634, lncRNA:CR45637, lncRNA:CR45639, lncRNA:CR45640, lncRNA:CR45642, lncRNA:CR45645,
lncRNA:CR45646, lncRNA:CR45650, lncRNA:CR45659, lncRNA:CR45668, lncRNA:CR45670, lncRNA:CR45681, lncRNA:CR45684, lncRNA:CR45693, lncRNA:CR45710, lncRNA:CR45717, lncRNA:CR45750, lncRNA:CR45758, lncRNA:CR45759, lncRNA:CR45791, lncRNA:CR45805, lncRNA:CR45808, lncRNA:CR45887, lncRNA:CR45898, lncRNA:CR45901, lncRNA:CR45911, lncRNA:CR45915, lncRNA:CR45916, lncRNA:CR45919, lncRNA:CR45936, lncRNA:CR45937,
lncRNA:CR45938, lncRNA:CR45939, lncRNA:CR45956, lncRNA:CR45959, lncRNA:CR45962, lncRNA:CR45973, lncRNA:CR45997, lncRNA:CR46006, lncRNA:CR46032, lncRNA:CR46036, lncRNA:CR46056, lncRNA:CR46075, lncRNA:CR46085, lncRNA:CR46090, lncRNA:CR46098, lncRNA:CR46108, lncRNA:CR46118, lncRNA:CR46119, lncRNA:CR46142, lncRNA:CR46153, lncRNA:CR46199, lncRNA:CR46203, lncRNA:CR46204, lncRNA:CR46229, lncRNA:CR46233
